Relations of Saccharomyces cerevisiae NRD1 in curated interaction databases, through Pathway Commons

NRD1 interacts with AAR2 (IntAct) [PMID 16429126]; DIS3 (IntAct/BioGRID) [PMID 16427013, 24196955, 27076633]; ELA1 (BioGRID) [PMID 22028667]; FCP1 (BioGRID) [PMID 22892239]; GBP2 (IntAct) [PMID 16429126]; IBA57 (BioGRID) [PMID 22028667]; IMD2 (BioGRID) [PMID 22028667]; IMD3 (IntAct/BioGRID) [PMID 16429126, 22028667]; IMD4 (IntAct) [PMID 16429126]; MPP6 (BioGRID) [PMID 18591258, 27076633]; MSL1 (IntAct) [PMID 16429126]; NAB2 (BioGRID) [PMID 22028667]; NRP1 (IntAct) [PMID 16429126]; PAB1 (IntAct/BioGRID) [PMID 16427013, 16429126]; PAF1 (BioGRID) [PMID 16246725]; PAN2 (IntAct) [PMID 16429126]; PCF11 (BioGRID) [PMID 22028667]; PGK1 (IntAct) [PMID 21460797]; PRC1 (BioGRID) [PMID 22028667]; PUS7 (IntAct) [PMID 16429126]; RPS20 (IntAct) [PMID 16429126]; SEN1 (IntAct/BioGRID) [PMID 16427013, 16429126, 18342605, 22286094, 24196955, 25877920 and 1 more]; SLX4 (IntAct) [PMID 21460797]; SRC1 (BioGRID) [PMID 22028667]; SSA1 (IntAct) [PMID 19536198].
NRD1 interacts with SSA2 (IntAct) [PMID 19536198]; TIF1 (IntAct) [PMID 16429126]; TPI1 (BioGRID) [PMID 22028667]; UTP23 (BioGRID) [PMID 22028667]; XBP1 (BioGRID) [PMID 22028667]; XRN1 (IntAct/BioGRID) [PMID 16429126].
NRD1 is in a complex with SEN1 (IntAct) [PMID 14681455, 25650800].